# ESX1 (ESX homeobox 1)

Organism: Homo sapiens
Source: ChEA3 tissue library, colon
Content: genes co-expressed with the factor in samples of this tissue

Co-expressed genes (300):
GUCY2EP, RP11-411B10.5, HMGN1P30, RP11-265B8.5, RP11-255E6.5, DYNLRB2, NCAPGP1, CTC-325H20.7, RP11-778J16.2, GSC, RP11-690I21.1, AP000619.5, HNRNPCL4, CDKN2A, RP13-977J11.5, ST13P11, RP13-582O9.6, DGKZP1, KRT18P8, IPO8P1, AC027612.4, RPS8P3, RP13-279N23.2, RP11-529F4.1, EIF4BP3,
FDPSP2, MAPK6P2, CYP3A7, RP11-498M14.1, AC002310.13, FNDC11, IL12A, PITX3, SPRR1A, RP11-1109M24.14, ARL14EP, NMUR2, GLIS1, IRS4, CLCN1, DMRT1, HM190170.1, ARLN, RP11-54D18.4, RP11-114H7.2, NACA2, HCG4P3, RP11-12A20.6, SMCO1, PLAAT1,
IFNL1, SLC16A4, SEC61G, SNX5P1, CYP2T1P, CT476828.21, CT476828.5, PSMC1P10, HERC2P10, RPP40, DNAJB9, HNRNPA1P58, RP11-407A16.1, XRCC6P1, HNRNPA1P21, DNAAF8, HNRNPA1P2, ZNF222, HHIP, ABI3BP, TANK, RASA4DP, CCDC198, STN1, HNRNPA3P2,
MRPS10, GPR152, AC004837.3, DNAJC12, XRCC6P2, FOXB1, TNFSF18, HSP90AA2P, GTPBP8, RP11-36C20.1, RP11-108O10.8, AC010150.1, LDHAP5, CALB2, ALX1, LCN2, COX6A1P2, KRT18P24, RP11-347C12.9, HTR1B, POMP, RP11-65B7.2, C19orf33, TM4SF1, LRRC38,
DRC10, SLC28A3, TMBIM1, SAXO5, RPS4XP17, PSMA4, CARS1, RP11-216L13.17, CFAP300, ACTG1P21, MCAM, OSTC, OBSCN-AS1, PDCD10, SLC2A1, RBMY1HP, TXN, RP11-494M8.1, KAAG1, USP17L7, SNAP91, FNDC3B, RSPH4A, RP11-34P1.1, CDK8,
RP3-437C15.1, CLCF1, CHRNA6, DERL2, TMPOP2, SYNGR4, ITGA10, AC008155.1, GOLGA6L17P, RP11-864I4.1, HACL1, CTTN, INSIG2, SERPINE1, CARD6, TIPE3, ENG, DNAJB4, INHBE, APLN, RP11-315D16.2, XRCC6P5, THBS1, ZNF572, PTRH2,
ZNF852, HIKESHI, ROBO4, S100A11, INSYN2B, RAB7A, IRX2-DT, RPS4XP14, CTD-2410N18.5, KLK10, CTC-559E9.6, PVR, RPS26, AC023274.6, ATP5MF-PTCD1, RP11-1012A1.4, PRRG1, RTEL1-TNFRSF6B, LRIF1, PGM3, CEP15, RIT1, NMI, HNRNPA1P55, PFDN4,
RP11-162D9.1, ERGIC2, PTGER1, B9D2, VRK2, IGSF22, RP11-82H13.2, RHEBL1, TRIM6-TRIM34, DYNLRB1, HTATIP2, ITGA5, RP11-475E11.9, PTHLH, VPS29, MYL12A, ANKRD1, GAR1, COPS7A, OR1L8, HSPG2, SLC7A11, SIRT2, RNF183, NECAP2,
CITED1, LRRN4, ADGRL4, HSPA9, UBALD1, BET1, DNAJC24, ODCP, HYAL2, ECSCR, JSRP1, EDN1, POLR3F, ACTN2, ANXA4, RAI14, KLHL4, RP11-145E5.5, EFEMP1, SLC7A5P2, CDK7, UBE2V2, ESAM, MPV17, ASPHD1,
GJB7, CCDC82, DDX11L2, SAMD12, RP11-474G23.1, ABLIM3, LACTB, DNASE1L1, RP11-613M10.9, FAM174C, CDH5, NOMO3, TCP11L2, STARD6, TPM3, CNTNAP1, CCKBR, NUP62, RP4-655L22.4, RXFP1, EIF3LP2, GLRX2, SWAP70, PDCD5, PDPN,
FXYD5, PFDN2, RIBC1, P4HA3, SPAG8, TTC17, SERPINA4, BMP6, COXFA4L2, LIPE, SULT2B1, RP3-522P13.1, COL4A1, THAP8, LIPT1, MMRN2, WBP4, CCDC28B, TBC1D3B, PBDC1, PXDN, SLIRP-OT1, RSPH1, RP11-122G18.7, TEK,
CHCHD3, TSG101, GYPE, IQUB, ZNG1F, KLK12, ZNF155, GPR158, PLA2G4C, SNCG, C8orf44-SGK3, CEBPG, CTC-487M23.8, ADRB1, ITGB1, MSANTD3, PAIP1, ZNF449, CETN2, OR51E1, ARMCX2, IGFBP6, USP17L2, RP11-298A10.1, RPP38
